Organism: Homo sapiens
Source: Harmonizome dataset DISEASES Text-mining Gene-Disease Association Evidence Scores
Set type: disease
Association: gene-disease associations from automated text-mining of biomedical literature
Measurement: association by text-mining

Genes (119):
- VHL (von Hippel-Lindau tumor suppressor)
- CUL2 (cullin 2)
- SPAG4 (sperm associated antigen 4)
- RHEBL1 (RHEB like 1)
- SLC49A4 (solute carrier family 49 member 4)
- CA9 (carbonic anhydrase 9)
- POLR2A (RNA polymerase II subunit A)
- ELOC (elongin C)
- BNC1 (basonuclin zinc finger protein 1)
- ITPKA (inositol-trisphosphate 3-kinase A)
- KRT7 (keratin 7)
- PRCC (proline rich mitotic checkpoint control factor)
- PDCD5 (programmed cell death 5)
- CADM4 (cell adhesion molecule 4)
- FHIT (fragile histidine triad diadenosine triphosphatase)
- ETF1 (eukaryotic translation termination factor 1)
- EPB41L1 (erythrocyte membrane protein band 4.1 like 1)
- ARID2 (AT-rich interaction domain 2)
- EGLN2 (egl-9 family hypoxia inducible factor 2)
- SHARPIN (SHANK associated RH domain interactor)
- KHK (ketohexokinase)
- SOSTDC1 (sclerostin domain containing 1)
- ANGPT4 (angiopoietin 4)
- HIF1A (hypoxia inducible factor 1 subunit alpha)
- RBX1 (ring-box 1)
- ELOB (elongin B)
- SEMA6A (semaphorin 6A)
- FZD3 (frizzled class receptor 3)
- YBX3 (Y-box binding protein 3)
- MAML1 (mastermind like transcriptional coactivator 1)
- MAP1LC3B (microtubule associated protein 1 light chain 3 beta)
- CDCP1 (CUB domain containing protein 1)
- CDH6 (cadherin 6)
- PNN (pinin, desmosome associated protein)
- STK10 (serine/threonine kinase 10)
- PLIN3 (perilipin 3)
- SLC25A1 (solute carrier family 25 member 1)
- ELAVL1 (ELAV like RNA binding protein 1)
- GATM (glycine amidinotransferase)
- PBRM1 (polybromo 1)
- SDHC (succinate dehydrogenase complex subunit C)
- LRIG1 (leucine rich repeats and immunoglobulin like domains 1)
- ESM1 (endothelial cell specific molecule 1)
- TFE3 (transcription factor binding to IGHM enhancer 3)
- HAS3 (hyaluronan synthase 3)
- TAP1 (transporter 1, ATP binding cassette subfamily B member)
- ITGB2 (integrin subunit beta 2)
- MUC1 (mucin 1, cell surface associated)
- MAP1LC3C (microtubule associated protein 1 light chain 3 gamma)
- HMBS (hydroxymethylbilane synthase)
- NNMT (nicotinamide N-methyltransferase)
- MSLN (mesothelin)
- FSCN1 (fascin actin-bundling protein 1)
- UBIAD1 (UbiA prenyltransferase domain containing 1)
- BHMT (betaine--homocysteine S-methyltransferase)
- MIRLET7C (microRNA let-7c)
- GSN (gelsolin)
- KRT20 (keratin 20)
- SLC2A1 (solute carrier family 2 member 1)
- SDHD (succinate dehydrogenase complex subunit D)
- FCGRT (Fc gamma receptor and transporter)
- SDHB (succinate dehydrogenase complex iron sulfur subunit B)
- TP53 (tumor protein p53)
- ANXA4 (annexin A4)
- UPK3A (uroplakin 3A)
- EGLN3 (egl-9 family hypoxia inducible factor 3)
- MYEF2 (myelin expression factor 2)
- SDHAF2 (succinate dehydrogenase complex assembly factor 2)
- MIB1 (MIB E3 ubiquitin protein ligase 1)
- HAS2 (hyaluronan synthase 2)
- SLC2A9 (solute carrier family 2 member 9)
- TXNRD2 (thioredoxin reductase 2)
- RHEB (Ras homolog, mTORC1 binding)
- KRT14 (keratin 14)
- CUBN (cubilin)
- DKK3 (dickkopf Wnt signaling pathway inhibitor 3)
- KIF1B (kinesin family member 1B)
- PRAME (PRAME nuclear receptor transcriptional regulator)
- ARID1A (AT-rich interaction domain 1A)
- TBL2 (transducin beta like 2)
- ANGPTL4 (angiopoietin like 4)
- MIR222 (microRNA 222)
- MEF2C (myocyte enhancer factor 2C)
- TG (thyroglobulin)
- CTTN (cortactin)
- MLANA (melan-A)
- GAS6 (growth arrest specific 6)
- BMP6 (bone morphogenetic protein 6)
- SRC (SRC proto-oncogene, non-receptor tyrosine kinase)
- PEBP1 (phosphatidylethanolamine binding protein 1)
- SGK1 (serum/glucocorticoid regulated kinase 1)
- MTOR (mechanistic target of rapamycin kinase)
- SFN (stratifin)
- FSCN3 (fascin actin-bundling protein 3)
- MIR221 (microRNA 221)
- FBN2 (fibrillin 2)
- CCNA2 (cyclin A2)
- FSCN2 (fascin actin-bundling protein 2, retinal)
- MMP10 (matrix metallopeptidase 10)
- MIR145 (microRNA 145)
- AXL (AXL receptor tyrosine kinase)
- HAS1 (hyaluronan synthase 1)
- MET (MET proto-oncogene, receptor tyrosine kinase)
- PML (PML nuclear body scaffold)
- SMARCB1 (SWI/SNF related BAF chromatin remodeling complex subunit B1)
- MIR17 (microRNA 17)
- SFRP1 (secreted frizzled related protein 1)
- WNT3A (Wnt family member 3A)
- CDC25A (cell division cycle 25A)
- MUC4 (mucin 4, cell surface associated)
- NQO1 (NAD(P)H quinone dehydrogenase 1)
- KLF10 (KLF transcription factor 10)
- TGFBI (transforming growth factor beta induced)
- DES (desmin)
- LRP2 (LDL receptor related protein 2)
- KRT8 (keratin 8)
- PDPN (podoplanin)
- EGR1 (early growth response 1)
- MUC6 (mucin 6, oligomeric mucus/gel-forming (gene/pseudogene))

Gene list: renal clear cell carcinoma
A renal cell carcinoma that has_material_basis_in cells that appear very pale or clear when examined under microscope. (Human Disease Ontology, DOID_4467)
